# negative regulation of heart contraction (GO:0045822)

Organism: Homo sapiens
Source: miEAA, GO Annotations indirect mature

microRNAs (80):
hsa-miR-100-5p hsa-miR-103a-3p hsa-miR-10a-5p hsa-miR-122-5p hsa-miR-1281 hsa-miR-1324 hsa-miR-139-5p hsa-miR-142-5p hsa-miR-15a-5p hsa-miR-15b-5p hsa-miR-16-5p hsa-miR-18a-5p hsa-miR-18b-5p hsa-miR-195-5p hsa-miR-197-3p hsa-miR-199a-5p hsa-miR-19b-3p hsa-miR-302f hsa-miR-31-3p hsa-miR-3120-3p hsa-miR-3136-5p hsa-miR-3148 hsa-miR-3155a hsa-miR-3155b hsa-miR-3160-5p
hsa-miR-3187-3p hsa-miR-335-5p hsa-miR-340-5p hsa-miR-3611 hsa-miR-3646 hsa-miR-411-5p hsa-miR-424-3p hsa-miR-424-5p hsa-miR-4266 hsa-miR-4282 hsa-miR-4325 hsa-miR-4422 hsa-miR-4435 hsa-miR-4439 hsa-miR-4457 hsa-miR-4502 hsa-miR-4513 hsa-miR-4524a-3p hsa-miR-4524b-3p hsa-miR-4668-5p hsa-miR-4682 hsa-miR-4701-5p hsa-miR-4714-3p hsa-miR-4716-5p hsa-miR-4735-3p
hsa-miR-4755-3p hsa-miR-4760-3p hsa-miR-4778-3p hsa-miR-4781-3p hsa-miR-484 hsa-miR-497-5p hsa-miR-548ac hsa-miR-548bb-3p hsa-miR-548d-3p hsa-miR-548h-3p hsa-miR-548s hsa-miR-548z hsa-miR-5590-3p hsa-miR-588 hsa-miR-6080 hsa-miR-642a-3p hsa-miR-642b-3p hsa-miR-6783-5p hsa-miR-6795-3p hsa-miR-6823-5p hsa-miR-6826-3p hsa-miR-6832-5p hsa-miR-6835-3p hsa-miR-6838-5p hsa-miR-6855-3p
hsa-miR-6857-3p hsa-miR-6875-3p hsa-miR-6888-5p hsa-miR-7-5p hsa-miR-7158-3p
